Phenotype: decreased meiotic sister chromatid cohesion at centromere during meiosis I
Species: Schizosaccharomyces pombe
Database: PomBase single-locus phenotype annotations
Description: A cellular process phenotype in which cohesion between sister chromatids is decreased in centromeric regions during the first meiotic nuclear division.
Identifier: FYPO:0006423
Synonyms: decreased meiotic sister chromatid cohesion at centromere during first meiotic nuclear division; decreased meiotic sister chromatid cohesion, centromeric, during meiosis I; decreased sister chromatid cohesion at centromere during meiosis I; reduced meiotic sister chromatid cohesion at centromere during meiosis I
Parent terms: is a decreased meiotic sister chromatid cohesion at centromere

Genes whose perturbation gives this phenotype (6):
- psm3 (cohesin subunit Psm3): psm3-K105R,K106R (amino_acid_mutation, Not assayed or wild type, Western blot assay) PMID:21979813
- moa1 (meikin): moa1delta (deletion, microscopy) PMID:28497540; moa1delta (deletion, microscopy) PMID:25579976
- bub1 (protein kinase Bub1): bub1-KD (amino_acid_mutation, Not assayed or wild type, microscopy) PMID:28497540; bub1-KD (amino_acid_mutation, Not assayed or wild type, microscopy) PMID:19965387
- sgo1 (shugoshin Sgo1): sgo1delta (deletion, microscopy) PMID:19965387; sgo1delta (deletion, microscopy) PMID:14972679
- spc7 (outer kinetochore KNL network protein, KNL-1 family member, blinkin, Spc7): spc7-12TA (amino_acid_mutation, Not assayed or wild type, microscopy) PMID:28497540
- rec8 (meiotic cohesin complex kleisin subunit Rec8): rec8delta (deletion, microscopy) PMID:25579976
